Organism: Homo sapiens
Source: Harmonizome dataset DISEASES Curated Gene-Disease Association Evidence Scores
Set type: disease
Association: gene-disease associations by integrating evidence from manual literature curation
Measurement: association by literature curation

Genes (1):
- PRNP (prion protein (Kanno blood group))

Gene set: prion disease
A group of genetic, infectious, or sporadic degenerative human and animal nervous system disorders associated with abnormal PRIONS. These diseases are characterized by conversion of the normal prion protein to an abnormal configuration via a post-translational process. In humans, these conditions generally feature DEMENTIA; ATAXIA; and a fatal outcome. Pathologic features include a spongiform encephalopathy without evidence of inflammation. The older literature occasionally refers to these as unconventional SLOW VIRUS DISEASES. (From Proc Natl Acad Sci USA 1998 Nov 10;95(23):13363-83) (Experimental Factor Ontology, EFO_0004720)
